Disease: lymphocytic choriomeningitis
Species: Homo sapiens
Database: Rat Genome Database disease ontology annotations
Description: A viral infectious disease that results in infection located in brain, or located in meninges, or located in brain and meninges, has material basis in lymphocytic choriomeningitis virus (Mammarenavirus choriomeningitidis), which is transmitted by common house mouse, Mus musculus. The infection has symptom fever, has symptom lack of appetite, has symptom headache, has symptom muscle aches, has symptom malaise, has symptom nausea, and has symptom vomiting.
Identifier: DOID:12155
Synonyms: Armstrong's syndrome; Armstrong syndrome; LCM; Lymphocytic Choriomeningitis Virus Encephalomyelitis; lymphocytic meningitis; lymphocytic meningoencephalitis
Parent terms: is a viral meningitis; is a Arenaviridae infectious disease; is a brain disease
Evidence codes: ISO sequence orthology

Genes annotated directly (15):
- CD274 (CD274 molecule): ISO PMID:23230000
- WAS (WASP actin nucleation promoting factor): ISO PMID:23141740
- IL21R (interleukin 21 receptor): ISO PMID:19478140
- IRF9 (interferon regulatory factor 9): ISO PMID:24760883 | ameliorates, ISO PMID:22496215 | disease progression, ISO PMID:28878077
- PDCD1 (programmed cell death 1): ISO PMID:23230000 | treatment, ISO PMID:30726291
- STAT1 (signal transducer and activator of transcription 1): exacerbates, ISO PMID:22496215
- NCR1 (natural cytotoxicity triggering receptor 1): ISO PMID:30995287
- CLEC12A (C-type lectin domain family 12 member A): disease progression, ISO PMID:31451663
- IL33R (interleukin 33 receptor): severity, ISO PMID:25829541
- STAT2 (signal transducer and activator of transcription 2): ISO PMID:24760883; ISO PMID:32094187
- NFKB1 (nuclear factor kappa B subunit 1): severity, ISO PMID:20565293
- IFNGR1 (interferon gamma receptor 1): ameliorates, ISO PMID:22496215
- IFNAR1 (interferon alpha and beta receptor subunit 1): ISO PMID:24760883 | disease progression, ISO PMID:28878077
- NFKB2 (nuclear factor kappa B subunit 2): disease progression, ISO PMID:20565293
- IRF7 (interferon regulatory factor 7): ISO PMID:24760883 | disease progression, ISO PMID:24760883
